nuclear estrogen receptor activity (GO:0030284)
Homo sapiens, miEAA, GO Annotations indirect mature

microRNAs (207):
hsa-miR-100-5p, hsa-miR-103a-2-5p, hsa-miR-106a-3p, hsa-miR-106a-5p, hsa-miR-106b-5p, hsa-miR-1207-5p, hsa-miR-1224-3p, hsa-miR-1224-5p, hsa-miR-1234-3p, hsa-miR-1237-3p, hsa-miR-1265, hsa-miR-1267, hsa-miR-128-3p, hsa-miR-129-5p, hsa-miR-1304-5p, hsa-miR-130a-3p, hsa-miR-130b-3p, hsa-miR-130b-5p, hsa-miR-140-3p, hsa-miR-140-5p, hsa-miR-142-3p, hsa-miR-145-5p, hsa-miR-150-5p, hsa-miR-151a-5p, hsa-miR-151b,
hsa-miR-155-5p, hsa-miR-17-5p, hsa-miR-1827, hsa-miR-186-3p, hsa-miR-18a-5p, hsa-miR-18b-5p, hsa-miR-1910-5p, hsa-miR-192-3p, hsa-miR-192-5p, hsa-miR-193b-3p, hsa-miR-19a-3p, hsa-miR-19a-5p, hsa-miR-19b-1-5p, hsa-miR-19b-2-5p, hsa-miR-19b-3p, hsa-miR-203a-5p, hsa-miR-2052, hsa-miR-206, hsa-miR-20a-5p, hsa-miR-20b-5p, hsa-miR-211-5p, hsa-miR-2115-3p, hsa-miR-2116-5p, hsa-miR-216a-3p, hsa-miR-22-3p,
hsa-miR-22-5p, hsa-miR-221-3p, hsa-miR-222-3p, hsa-miR-26a-5p, hsa-miR-26b-3p, hsa-miR-29b-3p, hsa-miR-301a-3p, hsa-miR-301b-3p, hsa-miR-302a-3p, hsa-miR-302b-3p, hsa-miR-302c-3p, hsa-miR-302d-3p, hsa-miR-302e, hsa-miR-30a-5p, hsa-miR-3120-5p, hsa-miR-3121-5p, hsa-miR-3126-3p, hsa-miR-3128, hsa-miR-3147, hsa-miR-3157-3p, hsa-miR-3171, hsa-miR-3176, hsa-miR-3182, hsa-miR-3190-5p, hsa-miR-3191-5p,
hsa-miR-326, hsa-miR-330-5p, hsa-miR-335-3p, hsa-miR-335-5p, hsa-miR-361-5p, hsa-miR-3613-3p, hsa-miR-3614-3p, hsa-miR-3666, hsa-miR-3668, hsa-miR-367-5p, hsa-miR-3671, hsa-miR-3680-3p, hsa-miR-3681-3p, hsa-miR-372-3p, hsa-miR-373-3p, hsa-miR-377-3p, hsa-miR-3914, hsa-miR-3915, hsa-miR-3922-3p, hsa-miR-3928-3p, hsa-miR-4256, hsa-miR-4264, hsa-miR-4290, hsa-miR-4295, hsa-miR-4312,
hsa-miR-4328, hsa-miR-4422, hsa-miR-4425, hsa-miR-4438, hsa-miR-449b-3p, hsa-miR-450a-1-3p, hsa-miR-454-3p, hsa-miR-4652-3p, hsa-miR-4666b, hsa-miR-4671-3p, hsa-miR-4677-5p, hsa-miR-4684-3p, hsa-miR-4689, hsa-miR-4691-3p, hsa-miR-4709-3p, hsa-miR-4720-5p, hsa-miR-4731-5p, hsa-miR-4736, hsa-miR-4743-3p, hsa-miR-4747-5p, hsa-miR-4750-3p, hsa-miR-4753-3p, hsa-miR-4763-3p, hsa-miR-4776-3p, hsa-miR-4786-3p,
hsa-miR-4797-3p, hsa-miR-4799-3p, hsa-miR-5011-3p, hsa-miR-505-5p, hsa-miR-5089-5p, hsa-miR-512-3p, hsa-miR-518c-5p, hsa-miR-5196-5p, hsa-miR-519a-3p, hsa-miR-519b-3p, hsa-miR-519c-3p, hsa-miR-519d-3p, hsa-miR-520a-3p, hsa-miR-520b-3p, hsa-miR-520c-3p, hsa-miR-520d-3p, hsa-miR-520e-3p, hsa-miR-520g-3p, hsa-miR-520h, hsa-miR-526b-3p, hsa-miR-548ac, hsa-miR-548ae-3p, hsa-miR-548ah-3p, hsa-miR-548aj-3p, hsa-miR-548am-3p,
hsa-miR-548ao-5p, hsa-miR-548aq-3p, hsa-miR-548ax, hsa-miR-548bb-3p, hsa-miR-548d-3p, hsa-miR-548e-5p, hsa-miR-548h-3p, hsa-miR-548j-3p, hsa-miR-548x-3p, hsa-miR-548z, hsa-miR-5582-3p, hsa-miR-5585-5p, hsa-miR-5588-5p, hsa-miR-5589-3p, hsa-miR-5589-5p, hsa-miR-5692a, hsa-miR-593-3p, hsa-miR-607, hsa-miR-6073, hsa-miR-6076, hsa-miR-619-5p, hsa-miR-6504-3p, hsa-miR-6506-5p, hsa-miR-6726-3p, hsa-miR-6757-3p,
hsa-miR-6764-3p, hsa-miR-6778-3p, hsa-miR-6797-3p, hsa-miR-6807-5p, hsa-miR-6814-5p, hsa-miR-6817-3p, hsa-miR-6818-3p, hsa-miR-6824-3p, hsa-miR-6844, hsa-miR-6846-3p, hsa-miR-6858-5p, hsa-miR-6873-3p, hsa-miR-6888-3p, hsa-miR-6895-3p, hsa-miR-7107-5p, hsa-miR-7110-3p, hsa-miR-7150, hsa-miR-7151-3p, hsa-miR-7843-3p, hsa-miR-7849-3p, hsa-miR-7852-3p, hsa-miR-7855-5p, hsa-miR-8055, hsa-miR-8066, hsa-miR-8485,
hsa-miR-873-5p, hsa-miR-874-3p, hsa-miR-9-5p, hsa-miR-92a-3p, hsa-miR-93-5p, hsa-miR-942-5p, hsa-miR-95-5p
